ZNF354C (zinc finger protein 354C)
Homo sapiens, ChIP-Atlas target genes

Method: ChIP-seq peaks within 1 kb of the transcription start site, averaged over public experiments; at most 1,000 genes are listed

Genes ranked by mean peak score (178):
NUDT18 TRMO RBM42 BRD2 MTRNR2L2 STX12 ZC3H4 TEAD1 HES4 WHR1 DXO DOLPP1 PGP HAUS5 ATP6V0A1 HOXB8 P4HB GSDMD RAB11B H4C5 NF1 IBA57 SULT2B1 TIPRL MPND
AOPEP PRC1 TRIP6 ARIH1 YJU2B STK38L PPP2R1A PAK1 UBE3C CNDP2 MYL6 ARG2 H4C8 PUM3 RFX1 MAPKAPK5 PHF8 NPAS4 TSPAN13 TEX19 GTF2B TSTD2 NCBP1 RNF44 CFAP70
ATP5MC1 NKRF RPS29 BMAL1 ANAPC10 ABCE1 CNTROB PTPRS ZNF593 C1orf232 WDR74 RFESD AKR1E2 ZNF268 ZNF687 STAT6 CNOT1 CYP4F11 PLAGL1 EXOSC9 ZNF547 VPS37B TRAPPC2B USP9X CLTB
TNFAIP1 IFT20 TRNT1 USP17L5 USP17L30 USP17L29 USP17L28 USP17L27 USP17L26 USP17L25 USP17L24 PPP2R2D UMPS RNF166 CTU2 RPL24 DNM1L ESYT2 MTRNR2L8 TMEM187 HCFC1 GBA1 CHMP3 NUP42 DCTN6
CYCS DDX10 NUP35 VMA21 CASC3 BABAM1 ZFYVE27 H2AC16 GLYCTK HOXB13 ZBTB38 YJU2 UBE2QL1 KLF11 BIRC2 UBALD2 ESYT1 C1orf74 VAMP7 MMGT1 DICER1 IFT57 KATNIP GTF3C1 ALS2
TSHZ2 AP3M2 RPP14 MCCC1 HTD2 HECA CDC42 SUMO3 ZNG1F ZNG1E ZNG1C PSMB7 HMGCS1 GAGE2C GAGE2B GAGE2A YTHDC2 ARID4A PARP2 ADNP2 RND1 JOSD1 AP2B1 GPR137 PPP5D1P
KPNB1 HTR5A CALM3 ZNF383 TUBB2A ZNF527 NUP214 ZNF773 PRRC2A MPV17L2 COL6A1 NOD2 PLEKHF2 ZNF335 ACTN2 TTC1 SPRING1 RNFT2 TTI2 ATP9B ECE1 FAR1 DPF1 MXD1 TMEM114
CCDC187 RASD2 ESD
